Relations of Homo sapiens LAMB2 in curated interaction databases, through Pathway Commons

LAMB2 interacts with ALPP (BioGRID) [PMID 33961781]; ANTXR1 (BioGRID) [PMID 33961781]; ATXN7 (IntAct/BioGRID) [PMID 21078624]; BCAN (BioGRID) [PMID 33961781]; BTLA (BioGRID) [PMID 33961781]; BTNL2 (BioGRID) [PMID 33961781]; C1orf54 (BioGRID) [PMID 33961781]; C4BPB (BioGRID) [PMID 33961781]; CANX (BioGRID) [PMID 35271311]; CBLN4 (BioGRID) [PMID 33961781]; CCDC8 (BioGRID) [PMID 24711643]; CCL3 (BioGRID) [PMID 33961781]; CD48 (BioGRID) [PMID 33961781]; CDHR4 (BioGRID) [PMID 33961781]; CFC1 (BioGRID) [PMID 33961781]; CIP2A (BioGRID) [PMID 34145035]; CLEC11A (BioGRID) [PMID 33961781]; CRISP2 (BioGRID) [PMID 33961781]; CRP (IntAct/BioGRID) [PMID 28514442, 33961781]; CST11 (BioGRID) [PMID 33961781]; CUL3 (BioGRID) [PMID 35563538]; DEFA1 (IntAct/BioGRID) [PMID 28514442, 33961781]; DEFA1B (IntAct/BioGRID) [PMID 28514442, 33961781]; DNAJC10 (IntAct/BioGRID) [PMID 28514442, 33961781]; DNASE1L1 (BioGRID) [PMID 33961781].
LAMB2 interacts with EDN3 (BioGRID) [PMID 33961781]; EFEMP1 (BioGRID) [PMID 27777122]; ELSPBP1 (BioGRID) [PMID 33961781]; EPHA7 (BioGRID) [PMID 33961781]; EPHA8 (BioGRID) [PMID 33961781]; ESR1 (IntAct/BioGRID) [PMID 31527615]; ESR2 (BioGRID) [PMID 29509190]; FANCD2 (BioGRID) [PMID 24658369]; FBXO2 (BioGRID) [PMID 33961781]; FBXO6 (BioGRID) [PMID 22268729, 32409323, 33961781]; FBXW8 (BioGRID) [PMID 31343991]; FIBIN (BioGRID) [PMID 33961781]; FSTL4 (BioGRID) [PMID 33961781]; GGH (BioGRID) [PMID 33961781]; GML (IntAct/BioGRID) [PMID 28514442, 33961781]; GNB2 (BioGRID) [PMID 37689310]; GPHA2 (IntAct/BioGRID) [PMID 26186194, 28514442]; GPIHBP1 (BioGRID) [PMID 33961781]; HOXA1 (IntAct/BioGRID) [PMID 21653829]; HSPA5 (BioGRID) [PMID 33961781]; IDS (BioGRID) [PMID 33961781]; IGFL3 (BioGRID) [PMID 33961781]; IL12RB1 (BioGRID) [PMID 33961781]; IL5RA (BioGRID) [PMID 33961781]; INSL5 (IntAct/BioGRID) [PMID 28514442].
LAMB2 interacts with ISLR (BioGRID) [PMID 33961781]; ITGA6 (HPRD) [PMID 7721947, 10671376]; ITGB4 (HPRD) [PMID 7721947, 10671376]; KLK15 (BioGRID) [PMID 33961781]; KPNA2 (BioGRID) [PMID 21988832]; LAMA1 (HPRD) [PMID 7698745]; LAMA5 (HPRD) [PMID 10671376]; LAMC1 (HPRD) [PMID 7698745, 10671376]; LILRA5 (BioGRID) [PMID 33961781]; LIPG (BioGRID) [PMID 33961781]; LY86 (BioGRID) [PMID 33961781]; LYPD4 (BioGRID) [PMID 33961781]; LYPD6B (BioGRID) [PMID 33961781]; LYZL2 (IntAct/BioGRID) [PMID 28514442, 33961781]; MANEA (BioGRID) [PMID 33961781]; MFAP4 (BioGRID) [PMID 33961781]; MMP26 (IntAct/BioGRID) [PMID 28514442]; MSTN (BioGRID) [PMID 33961781]; NCR3 (BioGRID) [PMID 33961781]; NELL1 (IntAct/BioGRID) [PMID 28514442]; NID2 (BioGRID) [PMID 33961781]; NOTCH2 (BioGRID) [PMID 33961781]; NPM1 (BioGRID) [PMID 23402259]; NUDCD1 (IntAct) [PMID 29021621]; NXPH3 (BioGRID) [PMID 33961781].
LAMB2 interacts with OIT3 (BioGRID) [PMID 33961781]; ORC5 (BioGRID) [PMID 21988832]; OS9 (IntAct/BioGRID) [PMID 28514442]; PDGFRA (BioGRID) [PMID 33961781]; PI15 (BioGRID) [PMID 33961781]; PIK3R2 (BioGRID) [PMID 21988832]; PLA2G10 (IntAct/BioGRID) [PMID 28514442]; PLAUR (IntAct/BioGRID) [PMID 26186194, 28514442, 33961781]; PLEKHA5 (IntAct/BioGRID) [PMID 20936779]; PRG2 (BioGRID) [PMID 33961781]; PRNP (IntAct/BioGRID) [PMID 29791485, 36543142]; PSAP (BioGRID) [PMID 22863883]; PSG1 (IntAct/BioGRID) [PMID 28514442]; PTPRK (IntAct/BioGRID) [PMID 26186194, 28514442]; PTPRO (BioGRID) [PMID 28675297]; RARA (BioGRID) [PMID 23402259]; RBL1 (BioGRID) [PMID 21988832]; RCOR1 (BioGRID) [PMID 33961781]; RIGI (BioGRID) [PMID 32513696]; RLN1 (BioGRID) [PMID 33961781]; RNF4 (BioGRID) [PMID 29180619]; SCGB2A2 (IntAct/BioGRID) [PMID 28514442]; SDF2L1 (BioGRID) [PMID 33961781]; SIAE (IntAct/BioGRID) [PMID 26186194, 28514442]; SIRPD (BioGRID) [PMID 33961781].
LAMB2 interacts with SLAMF1 (IntAct/BioGRID) [PMID 28514442]; SLURP1 (BioGRID) [PMID 33961781]; SMAD4 (BioGRID) [PMID 31932471]; SPDL1 (BioGRID) [PMID 30258100]; STAT3 (BioGRID) [PMID 21988832]; TFPT (BioGRID) [PMID 33961781]; TGOLN2 (BioGRID) [PMID 35696571]; TMEM25 (IntAct/BioGRID) [PMID 26186194, 28514442, 33961781]; TMEM87A (BioGRID) [PMID 33961781]; TOP3B (BioGRID) [PMID 35748872]; TRGV3 (BioGRID) [PMID 33961781]; TRIM67 (BioGRID) [PMID 36215168]; TRIM68 (BioGRID) [PMID 33961781]; TSHR (BioGRID) [PMID 33961781]; TSR2 (IntAct/BioGRID) [PMID 32296183]; VEGFB (BioGRID) [PMID 33961781]; VWCE (IntAct/BioGRID) [PMID 28514442]; WDR76 (BioGRID) [PMID 31353912]; ZNF512B (BIND/IntAct/BioGRID) [PMID 15231748]; ZRANB1 (BioGRID) [PMID 35944360].
LAMB2 is in a complex with ITGA6 (CORUM) [PMID 10671376]; ITGB4 (CORUM) [PMID 10671376]; LAMA1 (IntAct) [PMID 14681455, 17453709]; LAMA2 (IntAct) [PMID 14681455, 17453709]; LAMA3 (IntAct) [PMID 14681455, 17453709]; LAMA4 (IntAct) [PMID 14681455, 17453709]; LAMA5 (IntAct/CORUM) [PMID 10671376, 14681455, 17453709]; LAMC1 (IntAct/CORUM) [PMID 10671376, 14681455, 17453709]; LAMC2 (IntAct) [PMID 14681455, 17453709]; LAMC3 (IntAct) [PMID 14681455, 17453709].